Organism: Homo sapiens
Source: Harmonizome dataset DISEASES Text-mining Gene-Disease Association Evidence Scores
Set type: disease
Association: gene-disease associations from automated text-mining of biomedical literature
Measurement: association by text-mining

Genes (84):
- HPRT1 (hypoxanthine phosphoribosyltransferase 1)
- APRT (adenine phosphoribosyltransferase)
- PRTFDC1 (phosphoribosyl transferase domain containing 1)
- DPYD (dihydropyrimidine dehydrogenase)
- ADSL (adenylosuccinate lyase)
- DPYS (dihydropyrimidinase)
- PPAT (phosphoribosyl pyrophosphate amidotransferase)
- PRPS1 (phosphoribosyl pyrophosphate synthetase 1)
- PNP (purine nucleoside phosphorylase)
- PRPS2 (phosphoribosyl pyrophosphate synthetase 2)
- ADORA2A (adenosine A2a receptor)
- GCHFR (GTP cyclohydrolase I feedback regulator)
- ADA (adenosine deaminase)
- ADORA2B (adenosine A2b receptor)
- NT5E (5'-nucleotidase ecto)
- DRD5 (dopamine receptor D5)
- XDH (xanthine dehydrogenase)
- DGUOK (deoxyguanosine kinase)
- PRPS1L1 (phosphoribosyl pyrophosphate synthetase 1 like 1)
- CAD (carbamoyl-phosphate synthetase 2, aspartate transcarbamylase, and dihydroorotase)
- ATIC (5-aminoimidazole-4-carboxamide ribonucleotide formyltransferase/IMP cyclohydrolase)
- RNASE1 (ribonuclease A family member 1, pancreatic)
- ADK (adenosine kinase)
- UGT1A6 (UDP glucuronosyltransferase family 1 member A6)
- XG (Xg glycoprotein (Xg blood group))
- ADCY2 (adenylate cyclase 2)
- EMP2 (epithelial membrane protein 2)
- UGT1A1 (UDP glucuronosyltransferase family 1 member A1)
- TPH1 (tryptophan hydroxylase 1)
- PDE10A (phosphodiesterase 10A)
- SLC29A2 (solute carrier family 29 member 2)
- POU3F2 (POU class 3 homeobox 2)
- SGPL1 (sphingosine-1-phosphate lyase 1)
- LMX1A (LIM homeobox transcription factor 1 alpha)
- G6PD (glucose-6-phosphate dehydrogenase)
- PLPPR4 (phospholipid phosphatase related 4)
- PPP1R1B (protein phosphatase 1 regulatory inhibitor subunit 1B)
- TAC1 (tachykinin precursor 1)
- TH (tyrosine hydroxylase)
- BCL11B (BCL11 transcription factor B)
- EN2 (engrailed homeobox 2)
- HTR2C (5-hydroxytryptamine receptor 2C)
- MGMT (O-6-methylguanine-DNA methyltransferase)
- EN1 (engrailed homeobox 1)
- DBH (dopamine beta-hydroxylase)
- DRD1 (dopamine receptor D1)
- AMPD1 (adenosine monophosphate deaminase 1)
- ACSL1 (acyl-CoA synthetase long chain family member 1)
- SBDS (SBDS ribosome maturation factor)
- ALDH5A1 (aldehyde dehydrogenase 5 family member A1)
- AHCY (adenosylhomocysteinase)
- PITX3 (paired like homeodomain 3)
- G6PC1 (glucose-6-phosphatase catalytic subunit 1)
- UMPS (uridine monophosphate synthetase)
- DHODH (dihydroorotate dehydrogenase (quinone))
- GPX5 (glutathione peroxidase 5)
- GPX4 (glutathione peroxidase 4)
- GPSM2 (G protein signaling modulator 2)
- GPX1 (glutathione peroxidase 1)
- SYN1 (synapsin I)
- HMGA1 (high mobility group AT-hook 1)
- SLC6A3 (solute carrier family 6 member 3)
- ASCL1 (achaete-scute family bHLH transcription factor 1)
- RHCE (Rh blood group CcEe antigens)
- SLC29A1 (solute carrier family 29 member 1 (Augustine blood group))
- SULT2B1 (sulfotransferase family 2B member 1)
- CHIT1 (chitinase 1)
- TPMT (thiopurine S-methyltransferase)
- RRM1 (ribonucleotide reductase catalytic subunit M1)
- EML4 (EMAP like 4)
- KLF4 (KLF transcription factor 4)
- MITF (melanocyte inducing transcription factor)
- EZH2 (enhancer of zeste 2 polycomb repressive complex 2 subunit)
- TYMP (thymidine phosphorylase)
- NRAS (NRAS proto-oncogene, GTPase)
- VAV3 (vav guanine nucleotide exchange factor 3)
- DLG1 (discs large MAGUK scaffold protein 1)
- KRAS (KRas proto-oncogene, GTPase)
- HRAS (HRas proto-oncogene, GTPase)
- HLA-DOB (major histocompatibility complex, class II, DO beta)
- COL11A1 (collagen type XI alpha 1 chain)
- WNT1 (Wnt family member 1)
- COMT (catechol-O-methyltransferase)
- NGF (nerve growth factor)

Gene list: purine-pyrimidine metabolic disorder
An inherited metabolic disorder involving dysfunction of purine and pyrimidine metabolism. (Human Disease Ontology, DOID_653)
